GO term: tRNA C3-cytosine methylation
Species: Macaca mulatta
Database: Gene Ontology annotations
Description: The process whereby a cytosine in a tRNA is methylated at position 3 of the cytosine.
Identifier: GO:0106217
Parent terms: is a tRNA methylation
Aspect: biological process
Evidence codes: IBA biological aspect of ancestor; IEA electronic annotation

Genes annotated directly (3):
- DALRD3 (DALR anticodon binding domain containing 3): involved in, IBA; IEA
- METTL6 (methyltransferase 6, tRNA N3-cytidine): involved in, IEA
- SARS1 (seryl-tRNA synthetase 1): involved in, IEA
